GO0055012 ventricular cardiac muscle cell differentiation
Homo sapiens, miEAA, miRWalk GO mature

microRNAs (14):
hsa-miR-16-2-3p, hsa-miR-484, hsa-miR-423-3p, hsa-miR-335-5p, hsa-miR-124-3p, hsa-miR-21-5p, hsa-let-7b-5p, hsa-miR-197-3p, hsa-miR-92a-3p, hsa-miR-1-3p, hsa-miR-346, hsa-miR-26b-5p, hsa-let-7c-5p, hsa-miR-223-3p
